Organism: Homo sapiens
Source: Enrichr library Rare Diseases AutoRIF ARCHS4 Predictions
Set type: genes associated with a disease
Resource: https://amp.pharm.mssm.edu/geneshot/

Genes (200):
ABCD1, ACP5, ACSL1, ADA2, ADGRE2, ADORA2A, AMPD3, AOAH, AP5B1, APOBR, AQP9, ARAP1, ARHGAP31, ARHGEF11, ARHGEF2, ARL8A, ARRB2, BCL3, C1QA, C1QC, C3AR1, C5AR1, CAPG, CCR1, CCR5,
CCRL2, CD14, CD163, CD274, CD300LB, CD4, CD68, CEBPB, CH507-9B2.1, CHMP4B, CHST11, CHST15, CLEC4E, CMKLR1, CREG1, CSF1R, CSF2RB, CTSB, CTSD, CTSL, CTSS, CTSZ, CXCL3, CYBA, CYBB,
CYTH4, DHX58, EFHD2, EHBP1L1, EHD1, ELF4, ELL, EMILIN2, FCER1G, FCGRT, FGR, FLVCR2, FPR3, FTL, GAA, GBP2, GM2A, GMIP, GNAI2, GPR84, GRAMD1A, GRINA, GRN, HCK, HCLS1,
HELZ2, HK3, ICAM1, IER3, IFI30, IFNGR2, IGF2R, IL10RA, IL17RA, IL1B, IL1RN, IL6R, INSIG1, IRAK2, IRF5, ISY1-RAB43, ITGAM, ITGAX, KCNK13, LACTB, LAMP1, LAPTM5, LGALS9, LHFPL2, LILRA6,
LILRB1, LILRB2, LILRB3, LILRB4, LITAF, LRRC25, LYN, MAN2B1, MAPKAPK2, METRNL, MGAT1, MMP19, MMP9, MOB3C, MPEG1, MS4A7, MSC, MYO9B, N4BP1, NADK, NCF2, NFKB1, NFKB2, NFKBIE, NINJ1,
NOD2, NPL, OGFR, OGFRL1, OSCAR, PFKFB3, PIK3AP1, PIK3R5, PILRA, PIM3, PLA2G7, PLAUR, PLEKHM2, PLEKHO1, PLEKHO2, PPP1R18, PREX1, PRKCD, PSAP, PTAFR, PTPN1, PTPRJ, RAB20, RAB35, RAB7B,
RAPGEF1, RELB, RNF19B, RPS6KA1, RXRA, SBNO2, SIGLEC1, SIGLEC9, SIRPA, SLAMF7, SLC15A3, SLC2A6, SLC43A2, SLC6A6, SMAP2, SOCS3, SOD2, SPHK1, SPI1, SQOR, SRC, STAB1, STK40, STX11, TBXAS1,
TCIRG1, THEMIS2, TICAM1, TLR1, TLR2, TLR4, TLR8, TMEM127, TNFAIP2, TNFRSF1B, TNIP1, TOM1, TRAF1, TRIM25, TRPM2, TYMP, TYROBP, UNC93B1, USF2, USP12, VASP, VAV1, VSIG4, ZC3H12A, ZNF710

Gene set: Alzheimer disease type 2
